Organism: Homo sapiens
Source: miEAA, miRTarBase mature

microRNAs (14):
hsa-miR-1225-3p, hsa-miR-6868-3p, hsa-miR-2355-5p, hsa-miR-3667-3p, hsa-miR-6826-3p, hsa-miR-3127-3p, hsa-miR-3124-3p, hsa-miR-129-1-3p, hsa-miR-129-2-3p, hsa-miR-6807-5p, hsa-miR-3679-3p, hsa-miR-6734-3p, hsa-miR-6756-3p, hsa-miR-1233-3p

microRNA set: NDUFAF6
